Organism: Schizosaccharomyces pombe
Source: PomBase single-locus phenotype annotations

Genes whose perturbation gives this phenotype (1):
- cid1 (terminal uridylyltransferase Cid1): cid1delta (deletion, Other) PMID:39333464

Phenotype: decreased mRNA poly(A) tail uridylation
A cellular process phenotype observed in the vegetative growth phase of the life cycle in which the addition of one or more uridylyl residues to the poly(A) tails of mRNA molecules occurs to a lower extent than normal.
Identifier: FYPO:0008332
Parent terms: is a decreased RNA modification
